Transcription factor: OVOL3 (ovo like zinc finger 3)
Species: Homo sapiens
Database: ChEA3 tissue library, muscle
Content: genes co-expressed with the factor in samples of this tissue

Co-expressed genes (300):
TOP3A, CYP27B1, PRDM12, DMRTA2, NTN5, MAGEB1, RP11-320N7.1, CCDC154, IGLJ2, VENTXP5, RP11-692C24.3, BPIFB4, ZNF861P, BPIFB3, RP11-342M3.2, TLX3, TRAJ49, MAGEC1, TRBV20-1, RP11-655G22.2, DRGX, CDK4, ZNF887P, LA16C-349E11.1, RP4-668E10.2,
SAPCD2, HHIPL2, INCENP, B4GALNT1, KIF18B, LRRC10B, SPOCK3, SKP2, MROH3P, UBE2S, NUP188, NCAPD2, UHRF1, CEP72, ALK, SOHLH1, KCNC1, ZBTB39, NELFCD, CDC20, SHMT2, RP11-551L14.7, HJURP, C21orf58, AURKA,
SMCR8, SPAG5, KIF2C, ATAD3B, CENPO, CTB-88F18.4, C1orf94, TPX2, ACP4, GBX2, SKA3, ZAR1, PDCD11, CAPN15, OS9, E2F1, RRM2, ORC1, CARD9, PIMREG, LLNLR-304A6.2, ARL2BPP4, LRP5L, CDCA8, SACK1D,
RP11-504G3.4, CAD, UBE2C, CIP2A, CDCA2, RP11-262H14.5, POLD1, XRCC3, NAT10, MKI67, CCNF, POLR1A, CXorf65, NCAPG, CLSPN, KIF15, ATAD2, WDR4, TROAP, PSRC1, PVALEF, HCFC1, CTDSP2, ADM5, HES3,
LMNB1, EIF4A3, CENPA, JAKMIP2, GTSE1, DDX39A, CENPF, GLI1, TEDC1, TTI1, THOP1, DLX1, FBXO41, ZNF878, TRAJ35, CTD-2318O12.1, PASK, KIF4A, SLC4A11, RBM14, ARRB1, NBPF4, PLK1, FOXM1, RNF10P1,
TTLL12, LMNB2, FOXO3B, CHAF1A, POLQ, ESPL1, MARS1, DBF4, LRWD1, EZH2, RP11-564D11.3, STIL, NOLC1, PFAS, QSOX2, MCM7, POLE, UCN3, RP11-22B23.2, RP11-715L17.1, PADI3, CELA2B, BUB1B, CENPE, KRTAP4-1,
TBCD, DDX12P, DNMT1, RNF225, BUD31P1, ILF2P2, NSD2, SPC24, DDIAS, SNAPC4, MARCHF9, EXOSC2, RAD54L, TICRR, KIFC1, CCDC78, SKA2P1, RECQL4, SGO2, FASN, TRIP13, CCND3, ZNF8-ERVK3-1, FSD1, NCAPH,
PRPF4, MYBL2, MRPL57P8, SRD5A1P1, WDR75, C1orf159, NUCLEOLIN, DDX31, CCNA2, CMTM2, RAD51, RUVBL2, RP11-546B8.6, MCM10, SNRNP200, HASPIN, ZNF367, ETV4, MYC, GNG13, TACC3, CAMK2N2, KPNB1, RTEL1-TNFRSF6B, CT45A6,
DUS3L, AC005077.7, TGIF2P1, PKMYT1, CCNB1, MYO19, CHTF18, H2AX, ERCC6L, DEPDC1B, ZNF324, ARHGAP11A, MCM2, MYOD1, BAZ1B, NOC2L, KIF18A, OTUD3, GPR62, SLC26A10P, PIAS4, OR1X5P, NDOR1, PHRF1, GBF1,
BIRC5, H2AC1, E2F2, GRWD1, SNRNP40, RP11-247C2.1, OLIG2, ANKRD30BL, CIT, ADAT3, BICD2, P2RY11, SMC2, SEC13P1, RP11-757F18.3, NUSAP1, TRAJ20, IGFALS, RP11-307N16.7, RP11-669B18.1, FANCB, TNPO2, AC109631.1, KIF20B, TUBB4B,
CKAP2L, ZNF574, ILF3, PPRC1, BRPF1, CDCA5, TP73, MESTP3, SAPCD2P3, TK1, DHX30, DSCC1, SLC25A10, RACGAP1, DNA2, CFL1P2, GINS2, RP5-1100H13.3, TRIM28, NCAPD3, ATP6V0CP1, PRPSAP2, ZMYND8, TOE1, DIDO1,
TEDC2, ASPM, OPRD1, NXF2, CNOT9, DCX, CIMIP2A, SRRT, PSMC3IP, MCM5, RP11-262M14.2, CLN6, SHCBP1, NKX6-3, GINS4, MCM8, SOX8, AC103563.3, CBX2, LETM1, PGAM5P1, RTEL1, DUSP6, SLC25A24P1, PPM1G
